# RSAD2

Organism: Homo sapiens
Source: miEAA, miRTarBase mature

microRNAs (2):
hsa-miR-146a-5p, hsa-miR-26b-5p
